Cell type: Hypoxia-induced transcripts, Breast
Species: Homo sapiens
Database: singleCellBase
Papers: A Targetable EGFR-Dependent Tumor-Initiating Program in Breast Cancer
Tissue: Breast

Markers, PMID 29091754 (3):
ADM ANGPTL4 PLAU
